GO0010718 positive regulation of epithelial to mesenchymal transition
Homo sapiens, miEAA, miRWalk GO mature

microRNAs (71):
- hsa-miR-103a-3p
- hsa-miR-106b-5p
- hsa-miR-10a-5p
- hsa-miR-10b-5p
- hsa-miR-1180-3p
- hsa-miR-124-3p
- hsa-miR-129-5p
- hsa-miR-130a-3p
- hsa-miR-130b-3p
- hsa-miR-133a-3p
- hsa-miR-141-3p
- hsa-miR-143-3p
- hsa-miR-144-3p
- hsa-miR-146a-5p
- hsa-miR-153-3p
- hsa-miR-155-5p
- hsa-miR-15b-5p
- hsa-miR-16-5p
- hsa-miR-17-5p
- hsa-miR-181a-5p
- hsa-miR-182-5p
- hsa-miR-186-5p
- hsa-miR-18a-5p
- hsa-miR-193b-3p
- hsa-miR-199a-5p
- hsa-miR-19a-3p
- hsa-miR-19b-3p
- hsa-miR-200a-3p
- hsa-miR-200b-3p
- hsa-miR-204-5p
- hsa-miR-20a-5p
- hsa-miR-20b-5p
- hsa-miR-21-5p
- hsa-miR-214-3p
- hsa-miR-218-5p
- hsa-miR-224-5p
- hsa-miR-23b-3p
- hsa-miR-24-3p
- hsa-miR-26a-5p
- hsa-miR-26b-5p
- hsa-miR-27b-3p
- hsa-miR-296-3p
- hsa-miR-29a-3p
- hsa-miR-29b-3p
- hsa-miR-29c-3p
- hsa-miR-301a-3p
- hsa-miR-30a-5p
- hsa-miR-320b
- hsa-miR-324-5p
- hsa-miR-326
- hsa-miR-331-3p
- hsa-miR-335-5p
- hsa-miR-34a-5p
- hsa-miR-34b-3p
- hsa-miR-34c-5p
- hsa-miR-374b-5p
- hsa-miR-375-3p
- hsa-miR-425-3p
- hsa-miR-449a
- hsa-miR-454-3p
- hsa-miR-483-3p
- hsa-miR-484
- hsa-miR-542-5p
- hsa-miR-633
- hsa-miR-652-3p
- hsa-miR-7-5p
- hsa-miR-744-5p
- hsa-miR-760
- hsa-miR-92a-3p
- hsa-miR-93-3p
- hsa-miR-93-5p
